# response to ketone

Organism: Sus scrofa
Source: Gene Ontology annotations
Aspect: biological process
Evidence codes: IEA electronic annotation

A response that results in a state of tolerance to ketone.

Genes annotated directly (2):
- AR (androgen receptor): involved in, IEA
- NR3C1 (nuclear receptor subfamily 3 group C member 1): involved in, IEA

Further genes annotated to more specific terms (46):
- ABHD2 (abhydrolase domain containing 2, acylglycerol lipase)
- ADAM15 (ADAM metallopeptidase domain 15)
- ADCY5 (adenylate cyclase 5)
- ADCY6 (adenylate cyclase 6)
- AHR (aryl hydrocarbon receptor)
- AKAP8 (A-kinase anchoring protein 8)
- ANKRD13C (ankyrin repeat domain 13C)
- AQP1 (aquaporin 1)
- BGLAP (bone gamma-carboxyglutamate protein)
- CASP9 (caspase 9)
- CCL19 (C-C motif chemokine ligand 19)
- CFTR (CF transmembrane conductance regulator)
- CREB1 (cAMP responsive element binding protein 1)
- CSN1S1 (casein alpha s1)
- GAS6 (growth arrest specific 6)
- GATD1 (glutamine amidotransferase class 1 domain containing 1)
- GNAQ (G protein subunit alpha q)
- HAGH (hydroxyacylglutathione hydrolase)
- HAGHL (hydroxyacylglutathione hydrolase like)
- KLF9 (KLF transcription factor 9)
- MAP4K1 (mitogen-activated protein kinase kinase kinase kinase 1)
- MIR342 (microRNA mir-342)
- NKX3-1 (NK3 homeobox 1)
- NR1H3 (nuclear receptor subfamily 1 group H member 3)
- PNKD (PNKD metallo-beta-lactamase domain containing)
- POSTN (periostin)
- PTGDR (prostaglandin D2 receptor)
- PTGER1 (prostaglandin E receptor 1)
- PTGER2 (prostaglandin E receptor 2)
- PTGER4 (prostaglandin E receptor 4)
- SCN11A (sodium voltage-gated channel alpha subunit 11)
- SFRP1 (secreted frizzled related protein 1)
- SLC12A3 (solute carrier family 12 member 3)
- SLIT2 (slit guidance ligand 2)
- SLIT3 (slit guidance ligand 3)
- SPHK2 (sphingosine kinase 2)
- SPP1 (secreted phosphoprotein 1)
- TFAP4 (transcription factor AP-4)
- TGFB1 (transforming growth factor beta 1)
- TGFB2 (transforming growth factor beta 2)
- TGFB3 (transforming growth factor beta 3)
- TGFBR3 (transforming growth factor beta receptor 3)
- UBE3A (ubiquitin protein ligase E3A)
- VPS54 (VPS54 subunit of GARP complex)
- WNK4 (WNK lysine deficient protein kinase 4)
- YAP1 (Yes1 associated transcriptional regulator)

Identifier: GO:1901654
Parent terms: is a response to oxygen-containing compound
Child terms with annotated genes: response to progesterone (9); response to vitamin K (3); response to testosterone (3); response to prostaglandin E (10); response to cortisol (3); response to methylglyoxal (4); response to dexamethasone (4); response to prostaglandin D (2); cellular response to ketone (29); response to dehydroepiandrosterone (1); response to 11-deoxycorticosterone (1); response to aldosterone (2); response to forskolin (6); response to phorbol 13-acetate 12-myristate (3)
